# Unconsciousness

Organism: Rattus norvegicus
Source: Rat Genome Database disease ontology annotations
Evidence codes: ISO sequence orthology

Loss of the ability to maintain awareness of self and environment combined with markedly reduced responsiveness to environmental stimuli. (From Adams et al., Principles of Neurology, 6th ed, pp344-5)

Genes annotated directly (6):
- Trh (thyrotropin releasing hormone): ISO from CTD PMID:6281507
- Deaf1 (DEAF1 transcription factor): ISO from ClinVar PMID:25741868
- Cck (cholecystokinin): ISO from CTD PMID:6281507
- Pten (phosphatase and tensin homolog): ISO from ClinVar PMID:25741868
- Bsn (bassoon (presynaptic cytomatrix protein)): ISO from ClinVar PMID:25741868
- Adprs (ADP-ribosylserine hydrolase): ISO from ClinVar

Further genes annotated to more specific terms (79):
- Slc2a1 (solute carrier family 2 member 1)
- Pcnt (pericentrin)
- Alpl (alkaline phosphatase, biomineralization associated)
- Tshb (thyroid stimulating hormone subunit beta)
- Abcc9 (ATP binding cassette subfamily C member 9)
- Sdhd (succinate dehydrogenase complex subunit D)
- Hmox1 (heme oxygenase 1)
- Megf10 (multiple EGF-like domains 10)
- Inhbb (inhibin subunit beta B)
- Itgam (integrin subunit alpha M)
- Kmt5b (lysine methyltransferase 5B)
- Nf1 (neurofibromin 1)
- Trpv4 (transient receptor potential cation channel, subfamily V, member 4)
- Eln (elastin)
- Ryr2 (ryanodine receptor 2)
- Pgm1 (phosphoglucomutase 1)
- Map2k6 (mitogen-activated protein kinase kinase 6)
- Kcnk3 (potassium two pore domain channel subfamily K member 3)
- Sacs (sacsin molecular chaperone)
- Rit1 (Ras-like without CAAX 1)
- Prkar1a (protein kinase cAMP-dependent type I regulatory subunit alpha)
- Ano5 (anoctamin 5)
- Prss12 (serine protease 12)
- Cps1 (carbamoyl-phosphate synthase 1)
- Fancm (FA complementation group M)
- Chd8 (chromodomain helicase DNA binding protein 8)
- Fa2h (fatty acid 2-hydroxylase)
- Dnah11 (dynein, axonemal, heavy chain 11)
- Col6a1 (collagen type VI alpha 1 chain)
- Col3a1 (collagen type III alpha 1 chain)
- Lmna (lamin A/C)
- Zswim6 (zinc finger, SWIM-type containing 6)
- Sos1 (SOS Ras/Rac guanine nucleotide exchange factor 1)
- Mefv (MEFV innate immunity regulator, pyrin)
- Ryr1 (ryanodine receptor 1)
- Mto1 (mitochondrial tRNA translation optimization 1)
- Col4a1 (collagen type IV alpha 1 chain)
- Kcnq1 (potassium voltage-gated channel subfamily Q member 1)
- Nlrp3 (NLR family, pyrin domain containing 3)
- Gcg (glucagon)
- Pccb (propionyl-CoA carboxylase subunit beta)
- Cyp2d4 (cytochrome P450, family 2, subfamily d, polypeptide 4)
- Chat (choline O-acetyltransferase)
- Nppb (natriuretic peptide B)
- Kdm5b (lysine demethylase 5B)
- Nus1 (NUS1 dehydrodolichyl diphosphate synthase subunit)
- Dock8 (dedicator of cytokinesis 8)
- Cacna1e (calcium voltage-gated channel subunit alpha1 E)
- Slc6a1 (solute carrier family 6 member 1)
- Abcb4 (ATP binding cassette subfamily B member 4)
- Oxt (oxytocin/neurophysin I prepropeptide)
- Icam1 (intercellular adhesion molecule 1)
- mt-Co1 (cytochrome c oxidase I, mitochondrial)
- Masp2 (MBL associated serine protease 2)
- Dhx29 (DExH-box helicase 29)
- Spop (speckle type BTB/POZ protein)
- Col4a5 (collagen type IV alpha 5 chain)
- Myh7 (myosin heavy chain 7)
- Plxna1 (plexin A1)
- Cdk5rap2 (CDK5 regulatory subunit associated protein 2)
- Cep152 (centrosomal protein 152)
- Cftr (CF transmembrane conductance regulator)
- Actl6a (actin-like 6A)
- Atp7b (ATPase copper transporting beta)
- Mybpc3 (myosin binding protein C3)
- Scn5a (sodium voltage-gated channel alpha subunit 5)
- Il2ra (interleukin 2 receptor subunit alpha)
- Casq2 (calsequestrin 2)
- Map2k4 (mitogen activated protein kinase kinase 4)
- Polg (DNA polymerase gamma, catalytic subunit)
- Mpo (myeloperoxidase)
- Stk11 (serine/threonine kinase 11)
- Mpi (mannose phosphate isomerase)
- Col5a1 (collagen type V alpha 1 chain)
- Cars2 (cysteinyl-tRNA synthetase 2, mitochondrial)
- Abcc8 (ATP binding cassette subfamily C member 8)
- Tnxb (tenascin XB)
- Gck (glucokinase)
- Smarca4 (SWI/SNF related BAF chromatin remodeling complex subunit ATPase 4)

Identifier: DOID:9007650
Synonyms: Loss of Consciousness; Unconscious State; Unconscious States
Parent terms: is a Consciousness Disorders
Child terms with annotated genes: Syncope (67); Stupor (1); Coma (13)
